interleukin-1, type I, activating receptor activity
Rattus norvegicus, Gene Ontology annotations

Combining with interleukin-1 to initiate a change in cell activity via signaling pathways and mediated by adaptor proteins.

Identifier: GO:0004909
Synonyms: IL-1 type I, activating binding; IL-1 type I, activating receptor; interleukin-1 activating receptor activity; interleukin-1 type I receptor activity
Parent terms: is a interleukin-1 receptor activity
Aspect: molecular function
Evidence codes: IEA electronic annotation

Genes annotated directly (1):
- Il1r1 (interleukin 1 receptor type 1): enables, IEA
